BRF2 (BRF2 general transcription factor IIIB subunit)
Homo sapiens, DoRothEA, low-confidence levels D and E

Confidence scale: A (highest, curated) to E (lowest, predicted from motifs or co-expression)

Confidence D, positive mode of regulation (437):
RNVU1, RAB40B, CTR9, STK10, KMT2A, NAV1, FYN, TIMM29, ARSB, THG1L, RANGAP1, SAV1, SHLD1, GRIN1, RNU6ATAC, RPS12, EXOSC5, RERE, CANX, SNRNP25, RAPGEF5, CALN1, EEF1A1P34, VEPH1, GOLGA2P4,
TIPRL, SLC35F5, RNU6-1, PRNP, SKIC8, FASTKD4, MED6P1, GANC, UTF1, KREMEN1, TRIM41, RSL1D1, CIZ1, DOK5, ADD1, TRAPPC9, PIGQ, ABLIM1, MIR4521, COLGALT1, GUCY2GP, SPATA7, IGLVIVOR22, SEC22B, AL773572.7,
KRT18P59, FARP1, MCOLN2, TOR1A, EGLN3, FUS, DRC11, NOAZFP, FHL2, EMCN, RPS12P31, EIF1, HM13, ZNF839, MIR431, RELN, PRMT5, LRRC8B, ATP5F1B, DNAH6, CYB5B, INPP5A, GGT5, AC021218.2, C2orf72,
HSH2D, TMEM26, STAG3, GOSR1, EIF2AK4, LINC00324, BET1, MCRIP2P2, PBX1, POM121L2, LDLR, APOC2, ODR4, FAM53A, AC007292.3, RNU12, ARRDC5, LEF1, PPP1R3C, STK16, POLR1A, GNAI3, MYO9B, SACM1L, DPY30,
FMC1, QTRT1, ERCC1, USP4, PLD1, ZNF300, RPL37, NIP7P1, TMCO2, HDHD2, RPAP2, RN7SL79P, BORA, EPS8, NEK1, FAF2P1, ASH2L, SLC12A1, DCAKD, AP3B2, STK32B, RASA3, SLC22A2, MICAL2, RNU1-4,
COL1A2, NSG1, ARK2N, FER, CNKSR3, FANCI, ZFAS1, RBMS3, ARID3A, CCR12P, NEK10, H4C13, SETD4, EPB41L4A, SORBS2, VPS26A, RN7SKP167, NKIRAS1, LINC01056, RPS27P18, LIMD1, AMDHD1, CTD, ZCCHC2, SEPTIN7,
AC011899.10, VTRNA2-1, PACS1, FSIP1, NAGK, AC009965.2, CCM2, LINC00494, CROCCP2, FHOD3, RUBCN, CD200R1L, KRR1, AHCYP3, ZFAT, ZDHHC6, ADAMTSL1, BEX5, LMO7, IMP3P2, SASH1, TOMM22, UQCC1, EMC4, MICU1,
PARP2, CREBZF, SETD9, MEIKIN, RNY1, PKD1L1, LGALS8, TRIAP1, LINC01799, DOCK10, AC079145.4, FGR, CTNND2, EML1, CCDC146, NAV3, MPPE1, RPS12P18, SREBF2-AS1, OR13G1, GMDS, SRSF7, H4C2, SCAPER, STX16,
ZNF217, L3MBTL2, UTP3, PTPN18, ANXA10, H4C3, CAVIN2, SRSF2, NCOA6, PSMB2, UNC5CL, RHO, BTF3, EIF2B1, TBC1D32, UBB, THADA, JPX_1.1, MIR6811, RNY4, AC096559.2, PKN1, KRT8, ID1, LIN7C,
MBOAT2, RPL5, MAP1B, RPL13AP20, DNAH14, CLNS1A, SULT2B1, GATC, STN1, NDP, CLHC1, MAP1S, PDCD2, H4C8, SRP54, PLCB4, UNKL, MCPH1, AMPD3, GTF3C2, RPL17P43, RMRP, ADCY9, LORICRIN, RPL22P19,
SAYSD1, PRPF31, ZNF343, PPP3CA, DNAJA1, EIF4B, RPS13, FKTN, EML5, CCDC186, AC116366.5, RNU2-1, TXNDC15, POLG2, TRUB2, LINC02145, TMEM248, RAB10, MRPS21P5, NDUFS7, AC084082.3, ZNF345, CCDC142, CDS1, HEMK2,
CYP2C18, PIH1D1, COPS8, RLIG1, AC023469.2, R3HDM2, LINC00566, THUMPD3, SPNS1, HYCC2, SLC20A2, PRKCH, RN7SL2, JPX, DNAAF11, HMGA2, PNP, PRKDC, APTX, NUP153, ZFYVE28, TSFM, MAML2, RNY3, ATXN2,
SLC8A1, UBC, KARS1P1, ZNF567-DT, NELFA, RPAP1, ZFP30, TLN2, RNU11, OTOGL, CASC2, CACNA1A, GDPGP1, C7orf57, DCAF6, AL672294.1, F11, PWP1, CDKN1A, TRIP4, NUF2, SLC35D4, SLC38A1, FYTTD1, LINC00343,
AGBL5, ANP32E, MAT2A, VPS25, ITPRID2, CLDN11, ZFP36L1, RPPH1, KCTD17, TRAF2, WDR74, SIKE1, SPAG9, RNA5SP41, ESCO1, INSR, DAZAP2, AP000442.4, GPM6B, TINAGL1, IFRD1, XRCC6P1, AC062017.1, NMBR, EML2,
XPNPEP3, MCAT, GTF2H3, ABCA5, UBTD2, MSI2, TNFRSF19, FADS2B, NHLRC4, HTR1DP1, COQ4, RADX, SHF, NXT1P1, TFDP2, NUP85, MATN2, VTRNA1, SPCS3, LAMTOR5, RGS5, RP1, CMSS1, CYP2AB1P, RPS6,
SLC46A3, AK3P4, TAF13, ST8SIA4, SETD2, PLLP, SGIP1, SH3RF1, DOCK9, RN7SK, CYB5R3, DENND10, ZNF23, HBS1L, MAP1LC3B, KRT18, HPS5, SLCO2B1, ZNF584, PDZRN3, GOSR2, SOD1, CPQ, RPL15, VIM,
RNU4, FAM227A, ADK, ANKRD26P1, KIF13A, PRRC2B, KIF20B, RPL13AP5, BIRC3, DKKL1, IFNAR1, LINC01163, EIF2B3, SERTAD4BP, OR52B2, SLC36A1, COL14A1, RAB11A, UBE2D3P1, KRT8P14, HNRNPMP2, KCTD2, ENTPD4, ATRNL1, HDAC4,
SERPINE1, REST, RPGR, RN7SL552P, UNK, KAT14, FAM24B, ERP44, FOLR1, ZBTB20, DLAT, TANK
